regulation of cholesterol efflux
Macaca mulatta, Gene Ontology annotations

Any process that modulates the frequency, rate or extent of cholesterol efflux. Cholesterol efflux is the directed movement of cholesterol, cholest-5-en-3-beta-ol, out of a cell or organelle.

Identifier: GO:0010874
Parent terms: is a regulation of cholesterol transport
Regulates: regulates cholesterol efflux
Child terms with annotated genes: positive regulation of cholesterol efflux (20); negative regulation of cholesterol efflux (3)
Aspect: biological process
Evidence codes: IBA biological aspect of ancestor; IEA electronic annotation

Genes annotated directly (2):
- TTC39B (tetratricopeptide repeat domain 39B): involved in, IBA; IEA
- F6ZRF7: involved in, IBA

Genes annotated directly: involved in, IEA (4):
- ABCA5 (ATP binding cassette subfamily A member 5)
- NAXE (NAD(P)HX epimerase)
- ABCA8 (ATP binding cassette subfamily A member 8)
- CETP (cholesteryl ester transfer protein)

Further genes annotated to more specific terms (22):
MAPK3, PLTP, ABCA3, NR1H2, APOA1, LOC699486, APOE, ADIPOQ, EGF, ZDHHC8, ABCA12, PTCH1, SIRT1, TREM2, PON1, ABCA1, ABCG1, ABCG4, SHH, EEPD1, NR1H3, GPS2
